Transcription factor: FOXS1 (forkhead box S1)
Species: Homo sapiens
Database: ChEA3 tissue library, other lower GI
Content: genes co-expressed with the factor in samples of this tissue

Co-expressed genes (300):
A1BG, EVA1B, GPX7, MRPS6, IFITM1, COX7A1, NRM, POU2AF2, MZT2B, BRF2, NT5DC2, CLEC11A, LIMD2, PAGE4, ATP1B2, FZD2, GAMT, LINC02572, RAMP1, CZIB, HCFC1R1, PEMT, C12orf57, OLFM2, SYNGR1,
RARRES2, RPS15A, HRC, NEFM, IFI27L2, COXFA4L2, TCEA2, BEX3, RPL39L, SNHG32, CCDC28B, NDN, DPP6, LAGE3, RPS8, ZNF581, DCTN3, RAB24, CAVIN3, CUEDC2, SEC61B, PMEPA1, MDK, UQCRH, UBXN1,
HAAO, RABAC1, KRT17, COX4I2, LINGO1, POU2AF3, ATP6V1G2-DDX39B, F10, NAXE, PLTP, NTMT1, HOXA10, USP11, RTN4R, DDAH2, SEZ6L2, MAGED4B, MAP1LC3A, BBLN, PRAF2, IFITM2, ECM1, SPRY1, FLYWCH2, UQCC2,
RAB34, RBP7, ZNF703, NUDT1, TNFRSF4, HIGD1B, RNASEH2C, COMMD6, WDR83OS, WBP1, FBLN7, AC012314.1, AC012314.2, AC012314.3, AC012314.4, AC012314.5, AC012314.6, RPS26, CUTA, ACP5, SVBP, SIX5, FXYD1, CCS, C19orf48P,
MZT2A, CTSF, COX6C, CKLF, SNRPD2, USE1, P3H4, RPS23, RPS12, ERCC1, CDK4, GSTM5, CDC42EP2, BAD, STMN3, AP2S1, NPM3, LSM2, RTN2, DTX1, EMP3, NME3, SIVA1, SDHAF1, MRPL11,
SWI5, ISOC2, IFITM3, TMEM9, SSR2, RP11-231P20.6, LDOC1, R3HCC1, SRRM3, CA4, ISLR, ATP5PO, PFDN5, NBDY, RBP1, PDLIM4, PARK7, XRCC1, NAT14, TMSB4XP4, HAUS8, ALKBH4, RPS13, RPS5, BCAN,
LSM10, PPIH, TMED1, DRAP1, GARIN5A, MYG1, STX8, LSM7, CHID1, VAMP5, AC007325.4, DNAJC4, NHP2, ISYNA1, RPL30, RP11-196G11.1, GYPC, AC027612.6, EXOSC1, NDUFAF3, TMEM204, RPL37, NDUFAF2, POP5, ARID5A,
SGF29, RPS17, SNRPB2, ACOT13, SLC2A11, CRABP2, RPS20, EIF3G, SELENOH, DNAJC30, P3H3, POMC, PHPT1, KLHL22, MLST8, NDUFB7, TMEM121, S100A13, GNL1, MPG, CPZ, CA11, TIMM13, POLR2F, RPL18,
FUOM, NSA2, PMF1, PPP1R14A, SYTL4, SUMO2, PIN1, ELP6, MRPS24, POLR2G, TMEM256-PLSCR3, NUBP2, YIF1A, KLF2P2, LRPAP1, RNASEK, THAP8, TAF11, RPL10, PCDHGC3, NSMCE1, RP11-864I4.1, SARDH, NDUFA12, ANAPC11,
RPUSD2, COL23A1, RPL34, TGFB1I1, ACD, NOB1, LCMT1, RPS29, AIP, KCTD17, CMSS1, PRDX2, GPR137, CSNK2B, RNF7, DYRK4, TCEANC2, RPL41, FAHD2CP, FIS1, SNRPN, EFNB3, TRAPPC2L, UBL7, TFAP4,
RNF25, TADA3, ASMTL, TMSB15A, HYI, EEF1D, OAZ2, ELOF1, IGFBP2, NDUFB10, DBP, DNTTIP1, RPS21, COPS9, SELENOM, RBMX2, EIF3K, NFKBIL1, ARFRP1, MEA1, MFAP2, PALM, TOMM7, CNPY4, AC016739.2,
ARL16, DIRAS1, SNRPD1, COPS6, CCM2, C1QTNF4, GPS1, NDUFB11, AKR1B1, IP6K2, PAFAH1B3, STING1, NPC2, TP53, MRPS11, MRPL22, TIMM44, IDH3G, PPIC, THAP3, FKBP7, RAB3IL1, NTHL1, DNAJC19, DYNLL1
